Organism: Bos taurus
Source: Gene Ontology annotations
Aspect: biological process
Evidence codes: IEA electronic annotation

Genes annotated directly (2):
- VPS4A (vacuolar protein sorting 4 homolog A): involved in, IEA
- VPS4B (vacuolar protein sorting 4 homolog B): involved in, IEA

GO term: late endosomal microautophagy
The autophagy process by which cytosolic proteins targeted for degradation are tagged with a chaperone and are directly transferred into and degraded in a late endosomal compartment.
Identifier: GO:0061738
Parent terms: is a microautophagy
